# GO0004977 melanocortin receptor activity

Organism: Homo sapiens
Source: miEAA, miRWalk GO mature

microRNAs (1):
hsa-miR-877-5p
